Phenotype: foam cell reticulosis
Species: Mus musculus
Database: Mouse Genome Informatics, Mammalian Phenotype annotations of single-gene genotypes
Description: an increase in cells with a vacuolated appearance due to abnormal deposition and retention of lipoproteins and derived from or related to the group of cells having the ability to take up and sequester inert particles and vital dyes, including macrophages and macrophage precursors, specialized endothelial cells lining the sinusoids of the liver, spleen, and bone marrow, and macrophages of lymphatic tissue and fibroblasts of bone marrow
Identifier: MP:0009841
Synonyms: increased foam cell number
Parent terms: is a abnormal foam cell morphology
Child terms with annotated genes: increased macrophage derived foam cell number (8)

Genes whose perturbation gives this phenotype (2):
- fm (foam cell reticulosis): fm/fm
- Npc1 (NPC intracellular cholesterol transporter 1): Npc1<m1N>/Npc1<tm1.2Apl> PMID:20007718; Npc1<m1N>/Npc1<m1N> PMID:20007718; Npc1<tm1Mbjg>/Npc1<tm1Mbjg> PMID:21896731

Further genes annotated to more specific terms (7):
- Abcg1 (ATP binding cassette subfamily G member 1)
- Adgrf5 (adhesion G protein-coupled receptor F5)
- Asah1 (N-acylsphingosine amidohydrolase 1)
- Ldlr (low density lipoprotein receptor)
- Mexis (macrophage expressed LXRa(NR1H3)-dependent amplifier of Abca1 transcription lncRNA)
- Pla2g15 (phospholipase A2, group XV)
- Smpd1 (sphingomyelin phosphodiesterase 1, acid lysosomal)
